# hypomyelinating leukodystrophy 19

Organism: Rattus norvegicus
Source: Alliance of Genome Resources disease annotations
Evidence codes: IEA electronic annotation

A hypomyelinating leukodystrophy characterized by onset of transient neurologic abnormalities in early infancy with resolution within the first or second decades that has material basis in heterozygous mutation in the TMEM63A gene on chromosome 1q42.

Associated genes (1):
- Tmem63a (transmembrane protein 63a): implicated via orthology, IEA based on TMEM63A (Hsa), tmem63a (Dre)

Identifier: DOID:0070400
Synonyms: HLD19; hypomyelinating leukodystrophy 19, transient infantile; TMEM63A-RELATED CONDITION
Parent terms: is a autosomal dominant disease; is a hypomyelinating leukodystrophy
